Pathway: Enoxaparin Action Pathway
Species: Mus musculus
Database: SMPDB, Enrichment Map gene sets
Identifier: SMP0000272
Note: members projected from human orthologs

Genes (21):
Col1a1, F10, F11, F12, F13a1, F13b, F2, F3, F5, F7, F8, F9, Fga, Fgb, Fgg, Ggcx, Klkb1, Plat, Plg, Serpinc1, Vkorc1
